Organism: Homo sapiens
Source: Harmonizome dataset ChEA Transcription Factor Binding Site Profiles
Set type: transcription factor binding site profile
Association: gene-transcription factor binding site profile associations from low-throughput or high-throughput transcription factor functional studies
Measurement: association by data aggregation

Genes (1180):
KRT6B, GCLC, ZHX2, POMC, SNAPC1, GRB7, NXT1, CASP10, NCAM1, LDLR, CD48, PFN1, PTGDS, TCF19, FGF8, PTX3, SLC39A10, GAD1, ETS2, WDR11, CA13, CCND1, H3-3B, IGF2BP1, AKR1B1,
C2CD4A, NBL1, CKS1B, SLC48A1, UGT1A6, TNFSF13B, LGALS1, NAB2, CD34, DCTN4, NR4A3, DENND4A, FABP6, SPPL2A, PARD3, CCL17, CTSL, S100A4, SULT1C4, TNFRSF1B, IL7, B4GALT5, GCNT1, ABHD2, PDYN,
HNRNPF, TLR9, KLK3, NBN, RHOF, GRAMD1A, ERI2, PTGS2, PRDM1, SRC, TNFAIP3, BABAM2, CXCL1, MLLT6, IL2, QKI, RACK1, ABCA1, PTPN1, MKLN1, PLEKHG6, RAB30, VIM, PLEKHG3, KIF26A,
MMP3, PGR, DDA1, NDUFB7, NRG1, PTPN2, NOCT, SOX13, CCL11, HGF, ZMIZ2, SOX9, NAV1, TPT1, NIBAN1, RBM24, PTP4A2, UTRN, SYNPO, SLPI, TNC, HLA-G, IFI44L, ZBED3, NOX1,
DNASE1L2, NFKBIZ, CD69, TNFRSF10B, BCL2L1, CYP2E1, UBN2, SLC41A2, CDC14B, DRC10, AZIN1, B2M, NMNAT1, SOD2, ASB6, HSPG2, UQCRC2, TEF, TFF3, PDE10A, ARHGEF2, SYNGR2, MAP3K8, RELA, SP7,
STK40, CD80, PANX1, MARCKS, CHST15, ST3GAL1, PAN2, BRI3BP, HSPA1A, RMDN1, TNFSF10, C4BPA, IKBKB, TOM1, CS, HAVCR1, TNFSF13, DTX2, TRIM55, ALOX5, SYS1, PARP4, NFKB2, SKIL, EGR1,
FSTL3, WWC1, PRRG4, DHX9, MAP3K11, KCNK5, NDUFA7, CDC37, NAMPT, FOSL2, RARRES1, PDCD2L, TNIP1, KLRA1P, IKZF3, TFG, CEBPD, ERF, SLC25A12, REL, EIF4A2, SLC49A4, DIO2, UXS1, TNFRSF9,
NDUFV2, ALOX12B, RBM14, TWIST1, CCDC9B, RAB3IP, B3GAT3, PLXNB2, AMOTL2, KLF10, S100A3, CXCR2, ANKLE2, USP54, IRF2, MID2, RDH5, NQO1, ECT2, VEGFC, RBKS, CFAP97D1, IL12B, IGHE, MADCAM1,
C2orf15, CYP19A1, TAF1D, COQ8B, DENND3, PSD3, IL18R1, SERPINB1, EIF2AK3, ITGB1, IL1B, CASP4, CD38, CXCL10, PRRT2, CXCL5, PBX2, DCTPP1, ART4, TPM4, PLEC, TSPAN14, SLC30A7, STAT1, PAFAH2,
FAS, FOS, MAP7, CSRP2, PAPPA, TCF7L2, HYPK, PFKP, SKP2, PCDH1, CPLX2, EBI3, PTK6, ARL14EP, IL1RN, CXCL2, ARL14, DUSP6, PER1, GATA3, FLOT2, TMTC2, HES1, IFNG, EPO,
GFRA1, ATR, PRKCH, CD86, ZBBX, ARFRP1, TBC1D12, DNAH7, ATG16L2, MITD1, GSDMD, SIX5, AP2A1, YJU2, RPL23A, TRIM16L, RUSC1, SIX4, SERPINE2, DIAPH2, LTF, RAG1, GNAL, BCL3, KRT5,
OPRD1, ALCAM, MAP4K1, RHOG, TMEM105, BCAT1, SLC25A37, PPP1R15A, SRRT, NT5M, IFNB1, RALY, TFF1, SMURF1, CLDN2, PDGFRA, SLC34A2, WNT10B, RAPGEF3, TMEM102, ENO1, ITGB8, KISS1, KCNS3, OLR1,
COL1A2, PPP1R15B, CCDC107, CCL19, TOP6BL, POLR2A, CRP, FCGBP, APOBEC2, BGN, C16orf46, CCL2, BCL2L11, TRIM15, RELB, PHLDB1, DUSP3, CFL2, THOC1, DOCK10, RAG2, FAM111A, ST7, HCST, CDK12,
RBM17, YY1, IER5, STARD3NL, ZNF366, SH3BP4, SLC5A2, MTHFD2L, ZNF436-AS1, NNMT, LMNA, TRIM8, GNAI2, LYZ, LEF1, USP49, SECISBP2, TRIM47, IL32, SP3, RNASE4, ZNF33A, UBE2Z, ZNF101, ABCG5,
PSMB9, EMC8, TIMM17B, BMP4, ALOX12, HAS1, KMT2E, S100A13, UBE2M, USP43, ARNT2, NSFL1C, CD209, CDC42EP5, RAPH1, ATP1A2, OLA1, SPATA19, ABR, PHLDA1, LENG9, SNCAIP, CLIC4, TP63, CCNG1,
TPBG, RND1, CHDH, GLI1, IRF2BP2, LFNG, AMH, PIGF, FASLG, DHPS, ABCB1, SUB1, TAF1B, PGCKA1, XIAP, FAAP20, MDK, SRCAP, PAXX, MYLK, PI3, ASAP1, FRMD4A, CHD2, MX1,
F2RL3, DEFB4A, TNFAIP2, GADD45B, DIPK2B, TRAF1, CYTH4, IZUMO1, PLLP, WDR7, ABCG8, MYO1G, SH2D3A, CCR7, NEO1, PLPP6, DPP3, TBC1D10A, TLCD1, MTMR2, ESPL1, GTF2E1, BTG3, SERPINB8, UBB,
FCGRT, HSD17B8, ACHE, ENO3, ADH1A, LAMB2, STX8, MRPS24, CALD1, MID1IP1, PABPC1, TRIP4, TICAM1, LHFPL2, IL6, ICOS, TGM2, CD274, LPGAT1, SNAI1, UGT2A3, FKBP15, BIRC3, TPD52, CHI3L1,
CFB, DDR1, NPRL2, RPS28, STX4, ATOX1, GUCY1A2, ZCCHC8, LCN2, STRA6, RB1CC1, CAPNS1, SLC7A2, APOBEC3B, CCNL1, S100A10, HIVEP2, LTA, APOC3, IL23A, CD59, HMGCS1, ABCB4, MISP, INHBE,
SCRN2, STAT6, HSD11B2, CAV1, IL27, RDH16, TPCN1, TRAF2, CLCF1, PIK3C2B, COQ8A, ATXN2L, RIPOR1, BDKRB2, ORM1, NFAT5, CYB561D2, EPS8, CSAD, CDK17, KCNN2, CD74, SENP3, CDX1, IRF1,
AGTRAP, ZFHX2, IKBKE, UBOX5, SLC2A6, MYOZ1, TSPAN15, TSG101, TPM1, TXNRD1, SH3BGRL, ZBTB10, STAT5A, ELF3, ZDHHC24, SLC16A1, CCL1, PSME1, CCDC25, EGFR, RCHY1, PTPN13, KDM6B, CTSB, DICER1,
UPK1B, CSF1, IFT20, CCL4, SS18, SYT1, ERVW-1, MYC, PPIF, ZNF467, ARID1A, LIPG, KLHL5, PLA2G4A, AMACR, PLCD1, IGFBP2, IGSF3, SMPD2, BCAR1, WRAP53, CYB561, LYRM4, CALCB, SLC11A2,
PTAFR, DCLRE1A, SPATA2L, ST6GAL1, PHLDB2, FAM234A, VEZF1, AICDA, PTMA, SPAG9, FTH1, IFNAR2, SNUPN, PSEN1, RFFL, INTS6L, SDCBP, IL9, FIMP1, RAB11FIP5, IGFBP1, UNKL, SMCHD1, PFDN4, PRCP,
SMPD1, LTB, TFE3, CLIC1, STK39, ST8SIA1, NRXN2, NFKBIB, HLA-A, IL17F, AKAP13, DNAJB6, FAM222A, GJB1, S100A2, FECH, CLTA, IGKC, PTGER4, WDR89, SERPINE1, TLL1, GNRH2, FARS2, ZFX,
AFP, GRM2, OXTR, HPSE, REPIN1, BNIP3, AGER, NGF, GPX4, PDE6D, RASSF9, CD55, DUSP22, PRF1, PDZD2, BICDL1, TNIP3, UBQLN4, ZFP91, NUMB, CXXC5, IL15RA, C11orf86, CREB1, EDN1,
RCAN1, RMP64, ASPH, BTK, PQBP1, SLITRK5, CD70, IL11, ARL6IP5, RSRP1, TRIM69, S100A6, CDKN1A, PIK3CA, MMP9, ATP9A, ARID2, NIPA1, SNAP25, SF3B1, LINC02912, TLR2, GPR108, CACHD1, MUC2,
NLRP2, SEC24A, UGP2, BAIAP2L2, ANKRD9, ALDH3A1, CXCL3, PLK3, ABCC6, TMEM243, BDNF, TERT, TJP3, MTHFR, BNIP1, RUFY1, SPX, ITPRIP, GRK5, VHL, CCL5, POLR1F, NINJ1, AHNAK, MAML2,
DLG4, PLCE1, PENK, TRAF4, ARL4A, SULT2B1, NEU1, DUSP5, F11R, CARD14, FLNA, HBZ, STING1, SWAP70, PSMA2, TMEM50A, FCHO1, TREM1, FCER2, RAB21, TPRA1, FSCN1, GSN, MID1, CFLAR,
PRMT1, IRF4, RAB5IF, TMBIM1, CXCL11, MT3, CPD, UGGT1, CD63, MUC17, ASB9, REV3L, BDKRB1, SPP1, ATG13, SLC7A5, TGM1, KCNJ15, CCL20, ZNF574, CCL28, RBBP4, NFKB1, WDR31, ZNF438,
IL2RA, BRCA2, MGLL, JUNB, BACH1, TBL1XR1, CSF3, TRIM25, CYP3A5, GGT1, SUPV3L1, MAPK14, GCNT3, PARP1, ADRA2B, BACE1, ZBTB1, TRPC1, SMG1, MMD, TACR1, DYRK2, COX4I1, BAX, SPSB1,
SENP2, TPMT, IFIH1, AGO2, RFTN1, GPRC5A, KTN1, ARHGEF40, G3BP1, STX11, PPTC7, RAB27A, MAP2K3, MZF1, MASTL, BOD1, C1QTNF6, IER3, PARK7, EHBP1, CXCL6, GRIN1, CLDN4, SELENOS, PJA2,
HSP90AA1, APOE, TRIOBP, FASTKD4, TIFA, CFAP52, BMI1, SIAH1, THBS1, LRG1, MMP1, CCDC174, C3, PRKACA, GEM, TRAPPC3, ZNF706, PATL1, HMGXB4, PRL, BBC3, LZIC, THAP6, NFKBID, F3,
ZFP36L1, ZNF436, LBP, C1S, PPP5C, LRRIQ1, PDCD5, TSNARE1, VMA22, GZMB, EFHC2, ZFHX3, CYFIP1, ABTB2, CD44, SDC4, DPYD, GALNT18, TAP1, PRKAA1, NFIC, SLC16A5, BCL2, LTBP4, PPIL6,
CLDN16, CD3G, BIN3, PSME2, CIDEA, DHRS7B, MIDEAS, IDO1, FN1, F8, CXCL8, CFAP418, BCAR3, PTEN, BIRC2, KITLG, ST6GALNAC1, IL12A, ITGB2, GSTP1, AGR2, ITIH2, VPS53, LAMB3, NEK6,
SOD1, SPECC1, HBE1, NDP, HNF4A, NFKBIE, ZBTB14, RAMAC, NAV2, CR2, NOS2, LBR, TLE1, CD40LG, CDH23, PGK1, NEK8, AGT, SELE, COTL1, TFEC, NPY1R, SRCIN1, COLEC10, TRIM44,
CSF2, ACSS1, PTTG1IP, IL10, NR4A1, FCHSD2, C1orf116, INHBA, CXCR5, STX10, ALPK1, RPS27A, DUSP1, FBXO46, BHLHE40, SHC1, UMPS, CDK6, CEACAM1, ART1, TXNL1, NHLRC2, AR, IL15, C2,
PTGIS, ARF1, DDX47, MCM7, CANT1, BCL9L, NCOA7, NFATC2IP, DMP1, PIGR, IL13, TMEM52B, AHCTF1, GRK3, MYADM, BKGD, NFKBIA, BLOC1S1, APBB2, CTSS, LGALS3, UNC13D, NOTCH2NLA, SQSTM1, PPP1R14B,
GABPB1, NBEAL1, MAFG, METTL2B, RILPL2, PGLYRP1, ENO2, SLC8B1, SRGN, IRF7, BCL2A1, RPH3AL, RHCG, MED13, PPP6R3, OPN1SW, SERPINA1, PTS, SEMA4C, NR3C1, PTPN12, ZC3H12A, KCNT2, HDGF, RBM23,
RNF19A, GPBP1, TBL1X, TRAPPC10, CYTH1, TPPP3, RIPK2, GCH1, JMY, IL17A, PRPF39, MANBAL, PRKCD, THBS2, MYB, KLHL21, CCDC124, NTRK3, FASTKD5, TF, GBP1, NANS, RTEL1, TNFRSF4, NDST1,
APP, SRGAP1, NFE2L2, STAT5B, SCNN1A, AP4M1, HMGN1, FFAR2, PAX8, KLF3, RNF126, KLK10, ESCO2, SLC25A45, CCND2, EPHA1, ASS1, SELP, GPR137, MUC1, CBR3, KDM2A, SLFN12, MAFF, CCL22,
DPP4, PARD6B, AP1S3, MLLT11, RFX5, LRMDA, MEAK7, SYT2, KCNMA1, NOS1, KRT3, PTGIR, CXCL9, SERPINA3, SLC3A2, BTBD19, HLA-B, CD83, SLC29A1, LSR, KLF5, ITGBL1, SLC2A5, TCN2, PDE4D,
PHLPP2, TANK, CYB5A, ZBTB25, MARF1, ANKRD28, TAPBP, MYH9, AQP4, NRCAM, STX1A, PYCARD, APOD, AP2B1, GLRX, WWP1, RASA2, CD40, TRIM31, NCOA4, PDLIM7, RBM47, ABI1, PIM1, TP53I3,
GALT, EFEMP2, SPI1, GRN, DTX4, PLEKHG2, MED15, TSKU, ERBB2, TTC23L, HSPA1L, CBX5, SERPINH1, ADGRG1, TAF4B, AKR1C1, IL1A, IGHG1, RFX2, IER2, PTGES, PAWR, ZNRF1, PNKD, CXCR1,
ZNF823, TNF, RARG, HNF1A, FOSL1, APOBEC3A, LPXN, UCP2, PRKAB2, TP53, SUPT16H, LINC01465, PDE7A, CCL23, DSTN, OPRM1, SHC3, JUN, INO80C, ARL5B, ZNF33B, DUSP10, G6PC1, BLNK, EHD2,
KRT18, TNFAIP1, FOXK1, CREB3, RPS2, PLEKHH2, PLAU, PDGFB, ADAM19, TMBIM4, ADORA1, CCR5, ARHGAP27, PLA2G4C, NDE1, WDR45B, SLC9A8, CYBA, PWWP2A, TESK2, RNF31, VRK1, ECM2, TINAG, CCDC57,
E2F3, P2RY6, LARP6, KRT15, SACK1G, KLF4, UPF3B, ICAM1, APLF, ABCB9, PCSK2, HIF1A, ANGPT1, FBXW11, HAMP, HMOX1, TFCP2, IL4I1, CDC42EP4, DENND2B, UPP1, MBP, SLC36A4, PTHLH, SAR1B,
ITSN2, VCAM1, SLC6A6, MST1L, HELLS, WT1, ANXA7, CYP7B1, CYP27B1, GRIN2A, FOXP4, BFSP1, CCND3, ZNRD2, NOD2, HOXA3, NR4A2, CCDC97, GCLM, TFPI2, ENG, PCMTD1, NXT2, TNFSF15, NUB1,
PIK3AP1, G6PD, BMP2, SLC31A1, MCUR1

Set: RELA-24523406-FIBROSARCOMA-HUMAN
Study: PMID:24523406
